Organism: Homo sapiens
Source: Harmonizome dataset Pathway Commons Protein-Protein Interactions
Set type: interacting protein
Association: protein-protein associations from low-throughput or high-throughput protein-protein interaction data
Measurement: association by data aggregation

Genes (470):
KIF2A, AHNAK, LGR5, RAB14, CDC5L, VPS35, KIF1A, CKAP5, ATP6V1C2, PPP4R3A, ANXA3, RAB7A, ANXA5, RAB10, SMC2, STEAP3, MYOF, RAB43, DUSP3, ARHGAP8, VTI1A, STXBP3, RABEP1, STOML2, SEC22B,
ANXA11, KLC4, VAPB, SNX14, MAPK8IP3, MAPRE1, ARF4, COPZ1, DNMBP, GOSR1, SGK3, JAK1, RAP1A, ZDHHC17, DYNC1H1, VAPA, GDI2, UHRF1, EHD1, EIF2B4, SPTBN1, VPS33B, ZFYVE1, RAB2A, PDS5A,
DYNC1I2, SEL1L, PHB1, SCAMP1, TRAPPC3, SMC4, CSNK2A2, GOPC, NRAS, FGD4, VPS29, OSBP, MVP, PLA2G4A, PPP1CB, DOCK6, RIMS1, ACTN4, RINT1, RAB23, PSEN1, SCP2, CCDC50, CHMP1A, SWAP70,
VAMP7, ADRM1, CAB39, DIDO1, RAB9A, HOOK1, RHOT2, ZWILCH, HSPA1B, CDC42BPB, AP1M2, PDCD6, STAM, IQGAP3, TOM1, GRB2, ZFPL1, PRKAG1, PDS5B, MOSPD2, URGCP, ACOT11, ANKRD11, MAPKAPK3, TLN1,
EXOC3, SEC61A1, BET1, RHOA, WASHC2A, SNX1, RASL11A, MYH9, MAPK14, RAB18, EXOC6, TP53BP2, ARAP1, PLEKHH1, SLC30A9, MAPK1, IQGAP2, NRBP1, FNBP1L, MCM2, VIPAS39, GIGYF2, RANBP1, EXOC4, ERGIC3,
PPM1A, SNPH, VPS51, STX4, NSF, RAB35, PLEKHA2, PLEK2, KIFC1, ZW10, ASPSCR1, SEPTIN11, COPG1, CLTC, SNF8, ERLIN1, CNPY3, XPO7, RHEB, DCTN2, GOLPH3, NUP50, GNA11, GAA, CSNK1A1,
KIF4A, FLNB, CHMP5, AP2B1, SNX4, ZWINT, STXBP2, RBX1, CISD2, EIF2B5, PPP1R7, ARCN1, ABR, GSK3B, LMO7, UCHL3, VAC14, COPE, ATP6V1C1, COPB2, TPX2, SCARB2, ARHGEF10L, COMMD3, SCFD1,
RAB13, SCFD2, GNAS, PDCD4, STX5, AP1G1, RAB1A, PLEKHG3, RAB5C, WASL, ATP6V1G1, SEPTIN2, CDC42, PIK3C2B, PRKDC, STARD5, ATP6V0C, ASAH1, PLS1, KLC2, IQGAP1, STX12, MYO7B, DGKK, VPS16,
NSMCE3, PLA2G4B, SYNJ2BP, VTA1, ATP6V1E1, VPS4B, COG4, PHB2, PRAF2, VPS18, BCAP31, ATM, CHD3, FRMPD3, STAG1, EXOC5, ARF1, PLEKHA5, HCFC1, CENPV, CADPS2, CALR, TRAPPC4, SNAP23, GNAI3,
DOCK5, EPS8, DCTN3, HTT, DOCK1, SAR1A, EXOC2, RPS6KA5, HGS, MAPK8, ANXA9, SEPTIN14, AP3D1, VPS4A, RAC1, RSF1, RRAS2, WASF2, TFRC, SEC23A, GNAI2, RAB8A, GOLIM4, SYNE2, GOSR2,
RANGAP1, PRKAB1, SCAMP3, TMED10, NIBAN2, SEC31A, TRIM24, VAV2, RAP1GDS1, ATP6V1A, ARL1, PGAM5, CDK1, TM9SF1, PIK3R1, GPRC5A, DST, ANXA1, PLEKHA7, PLIN3, ELMO3, ADAM10, RAB6A, MAD2L1, VAMP3,
RAPGEF4, NAPG, ULK3, TRIM28, KLC1, DNM2, RALA, IPCEF1, USE1, TAGLN2, PLEKHF2, STAT1, PKN2, ATG5, KIF20B, MAP2K4, ATP6V0D1, MTOR, VPS25, NUDC, SEPTIN10, RAB5A, TJP1, ECSIT, SMAD2,
TXLNA, CHMP1B, BAZ1A, BIN1, ILKAP, PTP4A1, AKT1S1, XPOT, GLYR1, DIAPH1, PPP5C, PRKCD, PINX1, CDK5, BLOC1S5, ANXA2, EPS8L3, ERGIC1, NCAPG, SYK, VPS36, EPB41L2, AP2A1, CANX, RAB11B,
PTK2, AGK, RABL3, PTPN1, EPS8L2, ARHGAP35, CDK4, RAB21, CDIPT, CFL1, GNB1, RALB, PPP2CA, PITPNA, HLA-C, ARL2, LRCH4, TJP2, CHMP2A, EIF2B3, EXOC7, ARL8A, SNX13, STX3, VPS33A,
SNX5, OSBPL10, STAMBPL1, VPS26A, GBF1, SIGMAR1, MAPK3, PIN1, SNX2, COPB1, TBC1D4, SFT2D3, RAB17, EIF2B2, MARK2, CCND1, SHB, TNFAIP8, STX17, CASK, SEPTIN8, APP, ATP6V1H, RMND1, SDF4,
BAZ1B, STARD10, RAB5B, SMAD4, SNX3, CPNE3, LAMP1, ATG7, ERLIN2, SEPTIN7, SNX12, CPNE1, STAT3, STX18, LGMN, LRP10, ANXA4, RACGAP1, SKP1, CNN2, RABAC1, CLTA, ANXA7, TLN2, COG3,
ARL6IP1, PRKAR2A, EHD4, USH1C, VASP, FLOT1, GRIPAP1, LIN7C, RAN, CHD4, GNAI1, RAB3GAP1, SPECC1L, DGKQ, EXOC1, SACM1L, PLEC, TAP1, PPP1CA, RANBP17, SEC61B, CACYBP, CTNND1, TXLNG, SMC3,
RSU1, EPHA2, RIF1, DYNC1LI2, EXOC8, MAP2K3, VPS37B, RAP2B, PPP1R9B, RABL6, STX16, UNC93B1, PITPNB, IST1, EIF2B1, ATP6V1B2, VPS28, USP8, SCAMP2, RACK1, XPO4, RAB19, MAPK7, RHOT1, TEC,
CTNNB1, CHP1, SEPTIN9, RAB33B, RTN3, ACAP2, BCCIP, TRRAP, TAP2, VAMP8, KIF5B, PDCD6IP, BCAP29, BLOC1S6, ATP6V1D, SLC25A33, ANXA6, EIF2D, SMC1A, USP9X

Set: AIDA
axin interactor, dorsalization associated.  (NCBI Entrez Gene Database, 64853)
Link: http://www.ncbi.nlm.nih.gov/gene/64853
